beta-thalassemia major
Mus musculus, Alliance of Genome Resources disease annotations

A beta thalassemia that is characterized by severe anemia and enlarged liver and spleen before 2 years of age.

Identifier: DOID:0080771
Synonyms: beta+ thalassemia, silent allele; beta-E-thalassemia; beta-Knossos-thalassemia; beta-plus-thalassemia; Beta-Showa-Yakushiji Thalassemia; beta-thal/Hb E
Parent terms: is a autosomal recessive disease; is a beta thalassemia
Evidence codes: IEA electronic annotation

Associated genes (3):
- Pon1 (paraoxonase 1): marker via orthology, IEA based on PON1 (Hsa)
- Ins1 (insulin I): marker via orthology, IEA based on INS (Hsa)
- Ins2 (insulin II): marker via orthology, IEA based on INS (Hsa)
